# ZNF3 (zinc finger protein 3)

Organism: Homo sapiens
Source: ChEA3 tissue library, liver
Content: genes co-expressed with the factor in samples of this tissue

Co-expressed genes (300):
TAS2R4 RP11-810D13.1 FAAP24 ZNF616 RP11-346I3.2 RP11-512F24.1 RP5-892G5.2 C2CD3 CRX MSS51 RP11-707O23.5 METTL18 ATP5MGL RP11-96F8.1 RP11-72M10.4 RP11-157L3.11 RPLP1P11 NLRP9 RP11-577H5.1 H2AZP5 RP11-68I18.2 RP1-152L7.8 AIMP1P1 RP11-927P21.8 RPS26P45
ZKSCAN8P2 GOT2P5 RP11-442P12.2 KRT126P RP11-97O12.3 BSND RP11-440D17.2 RP11-3B7.7 RP11-618M23.1 RP11-241K18.2 AC006539.6 FTH1P27 FABP7P1 RPF2P1 SAP18P3 PHB1P5 ZNF713 AC007312.3 DHRS4L1 RP1-267D11.1 RPL23AP66 RP11-31H5.1 ARX PRLHR HNRNPCP8
RP11-57C19.6 TYW1 LUZP6 RP11-1281K21.3 ZNF585B RP11-384C12.1 RSBN1L DNAJC8P1 ZRSR2P1 ZNF791 RP11-89K10.2 AC006335.11 MRPL57P3 DHFR2 RPL21P4 MROH7 RP11-223J15.2 AC063976.2 ANKRD36B SLC35G5 RP11-1016B18.1 AC011998.2 RP11-325E5.4 RP11-433P17.1 RP11-253I19.4
PHF14 RP11-882I15.1 CTD-3236F5.1 CYP4F36P RP11-109L13.1 RP3-405J10.2 TRIM48 RP11-814E24.3 TBC1D30 CA5BP1 RP13-608F4.5 CIBAR2 GPHRA SUDS3P1 RP11-80N2.2 RP11-386G11.11 ZNF821 RP11-802O23.4 NDUFA3P4 LRRC37A5P RP11-490K7.4 NKAP GPR82 POM121L9P SLC2A4
BEX5 GLYCAM1 FAM234B KLF3P1 ACP7 RPS15AP16 DDX53 CCDC174 GTF2H2C BBIP1 BNIP3P40 RP11-391L3.5 RP11-184I16.3 RP11-407N8.4 RPL21P54 INO80C RPS14P4 HMGB1P31 RP11-757G14.3 ANKRD20A1 PACRGL ZSCAN21 RBMX2P3 RP11-98D18.7 TIMM9P2
EXOSC6 RP11-732A19.1 HNRNPA1P5 NME7 PCDHGB8P RP11-102M11.1 TTF1 MRPL42 PSMC1P9 CTD-2110K23.1 SNRPGP14 LRTOMT RP11-401L13.4 OR7E38P OR7E158P ORC6 RP11-1264N5.1 RSPH3 RRAGB RP11-126O22.10 SETP2 RP5-1107A17.2 TSPYL4 EIF2S2P2 FAM133B
ZNF587P1 RP11-731D1.3 CTC-422A18.1 CCDC85A FRA10AC1 CATSPERQ MGAT4EP ARL17B NANOGP1 RP11-460I13.6 LIN28AP2 CTD-2138O14.1 AC006445.7 TMA16P2 RP1-128O3.5 RP13-225O21.5 RP11-206F17.2 RP1-290I10.2 RP11-142L1.3 GUSBP3 RP4-701O16.5 COL28A1 TCHHL1 LIN52 DDX56
RP11-270M14.1 TMEM138 OR2S2 RPS3AP29 RPS7P8 RP11-430K21.2 RP5-828K20.1 ZNF396 USP32P2 ADM5 ICA1L RP4-728D4.3 ZNF382 ZNF823 CELP DNAJC2 ZNF789 TPRKBP2 KBTBD12 SLC68A2P CTD-2349B8.1 THUMPD1 HMGN1P24 RP1-308E4.1 SPAG8
WDR73 THUMPD2 AC083899.1 OR5M14P PPIG NPIPA5 PIPSL CICP27 RP11-814E24.1 ITGB8 RPL12P28 ZNF767P LYARP1 RP11-459D20.1 CLUL1 RP11-311H10.7 PCDHGA8 CCNB3P1 ZNF682 SPDYE15 MAB21L3 AC005262.4 CTD-2369P2.12 RP11-725G5.3 CLDN9
AC017035.2 TEDDM1 OR2A2 RP11-122G18.9 KCNJ6 ZSCAN5B NRTN SMPD2 TMEM210 AC007040.11 RP11-684B2.3 RP11-429P3.2 CWC25 GCSHP4 RPSAP69 PCDHA9 RP1-223H12.5 HDX RPL23AP47 RP11-641C17.1 PPP1R9A AC004019.10 AC006014.8 RP11-592P9.3 NPHP1
AL353662.1 AC005752.10 CTB-167G5.6 ZNF419 LY6G5B CTD-2568A17.1 UBLCP1 CDCA4P4 USP8 AC007790.4 RP9 SPDYE16 FO538757.1 FOXH1 XRRA1 AC079922.2 PCDHA8 AC009961.5 RP11-241F15.1 RP11-159F24.2 NAA40 ISCA1P1 NDUFA9P1 RP11-798G7.4 CRIPTOP6
RP11-2H8.4 PRORSD1P SREK1 SEPTIN7P2 AC008065.1 PCDHB16 ASB18 GCC1 MACC1 IFT54 GTPBP10 SLIRP-OT1 BANF1 AIMP1 RPL7L1P1 ZFP82 MAPKAPK5 HYDIN C3orf62 RP11-895M11.2 ZNF660 LRRC37A3 ZNF485 KCNJ14 RP11-310N16.1
